# positive regulation of steroid metabolic process

Organism: Homo sapiens
Source: Harmonizome dataset GO Biological Process Annotations 2023
Set type: biological process
Association: gene-biological process associations from curated gene annotations
Measurement: association by literature curation

Any process that activates or increases the frequency, rate or extent of the chemical reactions and pathways involving steroids. (Gene Ontology, GO_0045940)

Genes (7):
- APOA1 (apolipoprotein A1)
- APOE (apolipoprotein E)
- CES1 (carboxylesterase 1)
- CGA (glycoprotein hormones, alpha polypeptide)
- FSHB (follicle stimulating hormone subunit beta)
- LDLRAP1 (low density lipoprotein receptor adaptor protein 1)
- STARD4 (StAR related lipid transfer domain containing 4)

Link: http://amigo.geneontology.org/amigo/term/GO_0045940
